Organism: Rattus norvegicus
Source: singleCellBase
Tissue: Kidney

Markers, PMID 30948627 (1):
Clec10a

Cell type: Dendritic cells, Kidney
Papers: Single-Cell RNA Sequencing Identifies Candidate Renal Resident Macrophage Gene Expression Signatures across Species
